Organism: Homo sapiens
Source: Enrichr library GeDiPNet 2023
Set type: genes associated with a disease
Resource: http://gedipnet.bicnirrh.res.in/

Genes (12):
- SLC6A1 (solute carrier family 6 member 1)
- SNRPN (small nuclear ribonucleoprotein polypeptide N)
- UBE3A (ubiquitin protein ligase E3A)
- SNHG14 (small nucleolar RNA host gene 14)
- GABRB3 (gamma-aminobutyric acid type A receptor subunit beta3)
- ATP10A (ATPase phospholipid transporting 10A (putative))
- SYNGAP1 (synaptic Ras GTPase activating protein 1)
- CDKL5 (cyclin dependent kinase like 5)
- MECP2 (methyl-CpG binding protein 2)
- ASXL3 (ASXL transcriptional regulator 3)
- OCA2 (OCA2 melanosomal transmembrane protein)
- KCNQ3 (potassium voltage-gated channel subfamily Q member 3)

Set: Angelman Syndrome
